Organism: Homo sapiens
Source: DSigDB
Evidence: approved drug, PubChem bioassay activity

Targets (3):
- CXCR4 (C-X-C motif chemokine receptor 4): IC50 0.0274 uM; Ki 0.22 uM; IC50 0.245 uM; Ki 0.89 uM
- KMT2A (lysine methyltransferase 2A): Potency 22.3872 uM; Potency 31.6228 uM
- MEN1 (menin 1): Potency 22.3872 uM; Potency 31.6228 uM

Compound: Plerixafor
